Organism: Saccharomyces cerevisiae S288C
Source: Gene Ontology annotations
Aspect: cellular component
Evidence codes: IBA biological aspect of ancestor; IEA electronic annotation; IPI physical interaction

Genes annotated directly (2):
- CYC8 (transcription regulator CYC8): part of, IPI PMID:14525981; IEA
- TUP1 (chromatin-silencing transcriptional regulator TUP1): part of, IPI PMID:14525981; IBA

GO term: Cyc8(Ssn6)-Tup1 general repressor complex
A corepressor complex containing the WD-repeat protein Tup1p (S. cerevisiae) and Tup11/Tup12 (fission yeast) and the TPR repeat protein Cyc8p (S. cerevisiae) ssn6 (fission yeast) that is recruited to target genes by DNA-bound repressor proteins preferentially at regions where histones are deacetylated by the Clr6 class I HDAC, and recruits the SWI/SNF and SAGA complexes to promoters.
Identifier: GO:0160051
Synonyms: Tup11/Tup12 repressor complex
Parent terms: is a RNA polymerase II transcription repressor complex
